Organism: Homo sapiens
Source: GTRD 20.06 (part 1 of 5)
Method: at least one ChIP-seq meta-cluster of the factor in the promoter, -1000 to +100 bp from the transcription start site

Bound genes (15777):
ZNF32 AFG2B ENSG00000244619 PIK3C2A AC120498.9 FOXJ3 ESYT2 STAMBPL1 C14orf132 QPCT NTS MIR4446 NPR1 KPNA1 ULK4 MAP3K7CL PGRMC2 IFT122 ENSG00000243498 TP53 WDR37 AC006960.3 APOLD1 SORT1 FILIP1
UTP3 CAST SCAMP1 LRRC28 HNRNPC ENSG00000236792 TMEM120B SNRPE CLASP1 PROK2 AC134682.1 CASTOR3P TMEM47 LINC03143 TMBIM4 MGAT1 RN7SL398P TTC32 FAM169BP SLC29A1 GJB6 PIM2 TRIM41 ENSG00000272139 ITGAX
AC002310.2 ZNF844 ACP3 VAPA HTR3E CPEB2-DT AC020978.5 EBPL FBXL17 RGL2 TCEA2 ENSG00000253390 ZNF138 ERMAP NAA35 RPA2 GALNT5 MSTO1 SRGAP1 MAB21L3 KBTBD3 ATAD3A ZFAND1 FAM149A MAPK6-DT
VPS13D LINC01224 AL157709.1 ENSG00000254328 RWDD1 PCIF1 LINC00540 ING2 PIGF RARA-AS1 IFT74 ENSG00000187534 PIAS3 ENSG00000283619 AMT SNHG8 ENSG00000259595 GPRC5B MPPED2 ENSG00000230091 GDF5 HOXA3 MCF2L ENSG00000236714 MED15
PDIA5 CALR ZCCHC2 IL23A CDRT4 YJU2B ZFC3H1 ENSG00000236790 MYL12-AS1 MBOAT4 ENSG00000265818 ENSG00000224043 CALB1 TRIP10 EVX1 AC015813.1 TRAV21 ENSG00000264538 LINC02366 FGD6 PPA2 LOC124900364 ENSG00000219314 SLC15A3 COX7C
ENSG00000279892 COLCA1 CHPF UXS1 MREG RN7SKP13 NSD3 GPATCH4 WSB2 LINC02912 ARHGAP28 TOR3A PACRG-AS1 VMA12 ABCC2 DDX21 CTAGE10P FNIP1 MAPKAP1 MBLAC2 LOC124900414 CFAP157 GCC2-AS1 AC061961.1 MYBPHL
SDHD CATIP-AS1 IGF2BP3 ENSG00000229609 MRPS14 ENSG00000273270 PLPP3 AC010223.1 NODAL EIF2B5 MYOCOS LOC105373373 MAFB NRSN2-AS1 GABPB1 ENSG00000237879 ENSG00000225730 WDTC1 HOXB-AS3 GPR108 AL033379.1 PACRGL MCRS1 SRP54 ADAMTS7P4
MISP3 APC SH3BGRL3 BRAT1 PHLDA3 STARD10 SYPL1P1 PFKM LPP-AS2 MEX3A ZNF195 DGAT1 TMCC1 CNST CWC22 INTS1 AL354919.1 DLL4 POLR3G PFN2 DOLK RIT1 ZNF587 GEMIN6 AC040170.1
TIMM17A PABPC4L AL357078.1 MYOZ3 MIR30A AC003965.2 PRAG1 VIPAS39 RANBP3-DT RGS14 MRGPRF IMPACT SH3YL1 SNHG29 UBAP2 SLC7A2 MYORG LIN54 ADAMTS16-DT ALLC TPGS2 SERINC5 SLC7A9 CDK2AP1 EFR3B
RPL17 ARL5B ACAP3 ACACA AC015660.2 ITGB1-DT AC104985.1 WDR45B MOB1A RAB5A ENSG00000227722 AC011498.1 MEGF10 LOC105372710 PPP1R3C SAMTOR RNU6-869P MOB1B AL359711.2 AC012456.2 PEAK1 CHMP5 DPAGT1 ZSCAN30 MYC
CPA2 ENSG00000280453 EMC6 ST3GAL2 MAP3K20 LOC105370409 METTL21A NYAP1 ENSG00000275294 AC126177.3 FGD4 MIR3622B SPCS1 DCTN6-DT GDAP1 ENSG00000224896 HMGCR MACROD1 LRRC3 VPS28 C20orf96 ACBD3 ZNF114 AHDC1 ENSG00000279391
ENSG00000273155 ENSG00000186369 APOL4 ENSG00000259788 AL449423.1 PLTP ENSG00000223403 FEM1B ENSG00000259943 AC126763.1 OMA1 ANKRD11 STXBP5-AS1 AL358933.1 ENSG00000281010 ZHX3 ATF7IP GPRASP1 LIFR RNU4ATAC ACTR6 ELMO2 BOLA3 PRDM13 OSBPL3
CCDC142 AC097724.1 AC092868.2 ENSG00000276528 RNU2-11P ADAMTS16 ENSG00000119812 HEXA SMTN HYAL2 PDGFD KCNK9 PTCH2 HHIP-AS1 KCNIP2 NDUFB8 C12orf43 MAP2K4P1 B4GAT1-DT LYPLAL1-DT PHF1 NHSL1 SERTAD4 ZNF880 AAAS
SSH3 ZDHHC5 ATP5F1C BTBD7 TUBB4B RIPK2 SCN3A RIPOR2 ODAD4 XXYLT1 AL161421.1 GABRB3 CPSF7 ATPAF2 LTO1P1 DNAL4 AC006299.1 JPH4 LINC02930 DECR1 CHID1 ENSG00000236617 ERFE ENSG00000269038 AP000757.2
DCAF12 ACSL1 C19orf81 ZBTB44 LITAF GRK3 SINHCAF MIR4466 RNU7-133P ZNF486 MAP6D1 ADGRB1 GFRA2 SNX8 MYL12B TRIOBP TPST1 ENSG00000249661 PDE4DIP H4C6 TYW1 RIPOR3 ENSG00000263627 AC120114.2 LINC01433
KRT8 GALNT13 ASF1B OSTC GRM2 DRC12 ENSG00000235010 CETN3-AS1 MGP SLC39A3 RICTOR RHOH ENSG00000246627 JOSD1 SLC9A5 ACVR2B ANGEL1 FCSK AC008763.1 CFAP298 BCL6 SHFL KLHL27 RTN4 ENSG00000262587
PLAAT3 MAP9 BANF1 ENSG00000269139 CNOT8 PROSER3 GPD2 ZNF527 NFE2L1 PHB1 ENSG00000188223 PNPLA7 ENSG00000254483 MTNAP1 ENO3 AC242426.3 SLC25A18 CD72 HNRNPH1 AP002360.2 NCMAP TPD52 ENSG00000255439 GPR39 LHFPL6
CDH18 SPATS2L ABLIM2 DAND5 AC024132.1 LARS2 MIR3651 ATIC DPYD ENSG00000272896 PDE11A ENSG00000269859 ZNF284 PI4KB EIF1AX-AS1 CLDN5 LOC100507053 TUBG2 ENSG00000255292 ENSG00000249494 KCNJ11 GRHL3 LOC101927914 AC004839.2 ENSG00000229539
ENSG00000254553 DSCR4 SMG1P3 SLC25A11 AL121944.1 ERGIC1 TEDC2 CCL24 GNAL ENSG00000228175 PCOLCE IFT20 SAMD8 LINC00933 ATXN7 PLA2G4E NAV2 NUP37 TMEM74B TRIM23 STAB2 ADAMTS6 RBM6 PEX7 HACD3
ENSG00000272721 GTF3A AC027682.4 LRIG2 SSU72L6 RTN1 RETREG2 CITED4 ENSG00000278072 ALDH16A1 CCNYL1 ZNF892 PPP1R8 PTPRJ TRAV13-1 AC012506.2 PPIL1 SCUBE3 SH2B3 ACTN4 CHL1 ENSG00000268750 KIAA1143 PLSCR2 NTN4
TRIM65 UGT2B7 MOB3C CACNB2 CASK SNX16 SAE1 TTPAL BET1 DUSP22 ENSG00000197912 NPAS2 LINC02741 SPMIP5 ENSG00000268400 BICC1 AC084030.1 MBD5 AC131210.1 FASTKD2 ZNF619 LRRC8A UBE2E3 FAM193B BRAP
TSKU MBOAT7 ENSG00000257052 ENSG00000261007 SETD5 ZFHX4 BFSP2-AS1 GARIN5A CHD8 ELOB MIR4275 EFCAB7 HOTAIRM1 ENSG00000267383 CRLS1 LINC00632 SFR1 ABHD12 NME1-NME2 CPE CIDECP1 ADK ENSG00000280890 TRIQK DMRTA2
AC134312.6 SCP2 DHTKD1 GMEB1 HNF4A PAK5 AP5S1 SLC2A1-DT NOVA1 TNFRSF10B LINC02140 TSN GRK5-AS1 ENSG00000258805 CYLD USP15 TEAD1 MIR3151 HCCS-DT SRRT EPHA4 NSRP1 ZNF649 MT-CO1 ENSG00000151327
ZNF653 ZRANB3 MRPL1 CPNE5 OR51A10P S1PR3 HIF1A ENSG00000227907 PIP4P2 LOC101929538 TMEM269 PCSK1N KCNJ2 ACTB IDH1 AC034114.2 NRCAM ENSG00000255508 ENSG00000250048 TACC3 LTAP1 SLC16A7 HSPB2 MAPDA PLBD1
TAB3 NACA IMPG1 DISP2 ENSG00000280671 LOC124903852 CRADD HEMK1 TMEM109 ENSG00000261575 ENSG00000271500 SCLY AC244035.2 VSIG4 AP003174.2 XRN2 ENSG00000267047 LOC105371062 HDX ENSG00000227540 PDE4D FGD5-AS1 DHRS1 EXOSC3 RNU6ATAC24P
ENSG00000171570 COPRS CTNNB1 CLSTN3 ENSG00000256950 TRAV9-2 SZT2 HPD EMC8 ENSG00000253552 SNHG5 CFAP69 ENSG00000255234 OAZ2 WDFY1 STPG1 CXCL10 DEK AC006547.2 WIPI2 SLFN13 ENSG00000228801 IRX4 CPPED1 IQCF5
PLSCR4 DGKG LINC00907 SLCO2A1 NUDT2 NCOA5LP IRF7 SLC7A7 NBEAL1 MIR3178 CRB3 ANXA3 EFCAB13 SPINT1-AS1 ENSG00000241767 RHEBL1 DCTN5 ZNF180 FAM204A SPG11 APH1A PLEKHG6 DLAT MCEMP1 ENSG00000260641
TMA7 ZNF410 DGKD SCIRT ENSG00000279879 EML6 TYK2 ENSG00000258633 NUCLEOLIN CENPP ZC3H11A ZFP14 ARFGEF1 HGH1 LRP1 RNU6-494P ENSG00000248161 SELENOT TBR1 ENSG00000272104 SKIL ENSG00000276678 LINC01013 MMP2 CYP26B1
DPH1 MKX ENSG00000225885 ENSG00000228288 AC006449.6 ANKHD1 ENSG00000260778 EIF3J RNASEH1-DT ENSG00000248121 AC005323.2 C12orf76 TXNDC15 EPHB1 WDR5B RN7SL58P LINC01260 SOX5 METTL8 UBXN4 HPSE2 LOC105373418 DIRAS2 GOT1-DT ARHGAP27
MIEN1 H2BC12 FZD4 MAFF VANGL1 SPAG4 DNA2 SOX2 ZNF573 TMX3 ENSG00000257164 AC243571.2 NQO1-DT CRNKL1 ZNF274 ENSG00000249679 ENSG00000251309 ARL5C ZDHHC23 RN7SL282P PMEL MARCHF8 BCKDK CLEC6A AL590666.3
VASP COG8 TMEM45B CEP128 PNISR TPP2 FRG1-DT BNIP3L ITGB1BP1 NAXD ENSG00000266969 ENSG00000264458 LOC105374235 OSER1 AOPEP CEP70 ELMOD1 CHST12 PRKACA KIFBP JCAD ENSG00000229612 PEDS1-UBE2V1 PTPRO ERC2
ZNHIT2 KCTD19 TIGD1 APOBEC3G CLOCK ENSG00000271853 CFAP161 UGCG UPF3B LAMB1 NDUFV2 DUSP6 HOXA4 UNKL UQCC2 EFNA4-EFNA3 AL031651.2 ENSG00000258111 CTPS2 ZNF790 AC091544.7 PPP4R4 PLCE1 ZCRB1 MT-TR
KRI1 ATP6V1B1 DLGAP1 MBOAT1 EP300 SCUBE1 OAT CXorf66 MICAL1 NTNG1 GEMIN4 NFE2L2 LOC102467226 CLEC10A KLHL7 COTL1 KHDC1 PHC1 APBA2 ABCC5 EXOC6B PCAT18 ENSG00000226074 ENSG00000279663 C2orf92
AL354950.1 LINC02633 INSYN2B GHRH RMND1 MPHOSPH9 SNHG3 SNORD2 TRIB1 AC243829.1 CDKL3 SEC24B-AS1 PSMB8 TENT5B SPRYD3 FAM216A MIR219A2HG UBE4B ENSG00000145979 RAD1 HMG20B MSX2 PI4KA CLCN6 NRDE2
AP2A1 TMC5 YIF1A HNRNPR UBE2S AC135050.5 UNC5C ENSG00000196605 ZNF771 METTL25 ZNG1E GFRA1 PDLIM3 ENSG00000225760 CMPK2 CTNS BAG5 AC009403.2 BDH2 TC2N AC015468.3 EIF2S3 TIMM13 ENSG00000230658 HEATR3
AQP7 EXOC5 ENSG00000251159 ENSG00000250538 ARID5B HTR1A TPT1 ENSG00000227755 NUP214 KCP ANKRD28 TMSB15B TCAF1 RETREG3 ZNF532 NRSN2 FYCO1 ATP6V1G1 NEU3 LOC124900305 NOP53-AS1 ZNF8-ERVK3-1 LOC100505985 ZNF133 PRPF18
TMEM39B CALHM2 ZFP62 SLC27A2 CCDC86P2 TRAPPC8 PSMD9 DIS3L2 REM2 ACTR3-AS1 CLINT1 PRKAB1 STMND1 AC091231.1 PTMA BPGM POFUT4 JAG1 RAP1A THRA ENSG00000279613 AC074032.1 GNA15 ULK3 DPH2
ENSG00000272502 ATP5MF-PTCD1 CARMIL3 G6PC3 DDIT4L TRMT61A LOC105370941 UBXN2A PLAGL1 PCDH12 ATXN7L3-AS1 ACBD5 TLK1 PSKH1 AC015936.2 ENSG00000258653 EPHA1-AS1 ENSG00000244286 ENSG00000280331 CSPG4 RNU4-86P COMTD1 AC015802.4 AUH MAN1B1-DT
GOLGA2P11 ZNF227 TRIAP1 ENSG00000272476 POLR2C COX5B DDIT4L-AS1 ENSG00000283355 RPL29P34 RNF185 ZNF44 ENSG00000272086 FOXJ2 ENSG00000218586 PSMA1 NSG2 ZNF732 DHDDS NHLRC3 ENSG00000240875 LGR5 FECH ENSG00000283219 STX4 CDS2
DLX2-DT TNRC6C AC106789.1 SLC25A24 CAMTA2 AACSP1 CFAP95 AC067750.1 BRD2 ATP5MJ EDIL3 HOXB-AS1 FAM86GP CDHR2 LINC00665 TRIM29 SLC25A45 LOC107985532 TSPY26P ZNF581 TVP23B DPP10-AS1 NLGN1 FARSB RTL8B
AP001922.6 HIRIP3 OXA1L ZNRF3 FOXO1 CYP4A11 GTPBP1 SPATS1 ANKRD13D ENSG00000283549 GGCX IKBIP KCNK3 ENSG00000282836 RAB2A ENSG00000223768 MIR34C CRELD1 ENSG00000277653 CACNA1A HSPA2-AS1 AC004257.1 COPS3 NDUFB2-AS1 HMBOX1
TRPC4 KBTBD8 MPC2 AF131216.4 LINC00670 MIR449C ACTA2-AS1 SYDE2 AC097358.2 PLD2 PM20D2 RSF1 DEPP1 AC092954.1 ENSG00000229976 MTSS2 KY MS4A8 NPAS4 TMEM198 SLEAR IDE C14orf93 OGDH LRP2
ANXA1 TMEM80 SOX2-OT KIF13A MICALL2 RASSF6 BCCIP PPIL2 DDX47 RANBP10 SDCBP2 ZNF143-AS1 DGUOK-AS1 MIR1207 PKIA FAM13C ENPEP AC010327.5 EBF2 CENATAC IPMK ENSG00000225803 HMGB3 FBXL20 NCOR2
BICDL2 PLOD2 ENSG00000279840 CHAF1A ENSG00000214106 AC008750.5 RIOK2 RCAN2 CBFA2T3 SNCA-AS1 CIBAR1 ARID1B MARS2 ENSG00000279845 CAD PPP2R2B B3GALT4 CCNB3 L1CAM SNAP25 MIPOL1 RNF167 ZNF430 EXOG AC112220.2
SH3D19 AL157400.5 SUN3 FAM81A MTERF2 TIE1 FIGN ZBTB11 NF2 SYNPO2L-AS1 KLHL21 FASTKD3 CYYR1 ZNF576 ENSG00000261574 CENPI PDRG1 ENSG00000230104 AADACP1 ABHD17C ENSG00000258666 LOC105373757 RPAP1 CCDC86 DIPK1C
RUBCN ARHGDIA CUX1 ZNF81 TOMM20L ENSG00000244513 DDB2 MAPK9 SNRPB2 ENSG00000254779 RN7SKP254 COPB1 MAP4K4 SMNDC1 TMED3 MSH2 CKAP2 G3BP2 RAD9A MVB12B AGBL4 NDUFA6-DT RHOB ABRACL DIPK2A
RCAN2-DT AMFR RMI1 AC004817.3 PAG1 GEM ZNF281 DELEC1 MAPK6 FAM167A-AS1 RN7SKP91 DIRC3 RNU6-1306P CDC50B APOA2 AC093536.2 ENSG00000260565 SRFBP1 KRABD3 TRPM4 RNASE1 RCN3 ENSG00000274798 CD24 RB1
ADRB1 NOXO1 DENND6A ADAM32 AKT3 ASXL1 AJUBA FAABTP ENSG00000279437 ENSG00000225511 HDGFL2 SNORD96A WASF1 NT5DC3 PGAP1 RASAL2 MEAF6 KSR1 PPT2-EGFL8 TUT4 ARHGAP45 SPRYD7 KCNJ5-AS1 PCDH15 ENSG00000260806
ZBTB3 ENSG00000259301 PIK3CD HPS4 BLTP3A CASQ1 GUCY1A2 CELF1 AP003064.2 CFAP57 IPO4 FGF5 ADAMTSL5 EFNA3 KLC1 ENTREP3 TLN2 TCN2 TSEN34 SNED1 GRP MIR301B PNMA6F AC015726.2 ENSG00000243044
LOC100421160 FAM186A VEGFB RPL22L1 ELF3 ETFB ANGEL2 C17orf78 ZNF136 ANKRD65 CIT ARHGEF3 RNU6-84P WT1-AS GPRC5A C9orf47 MUC3A TMEM167B TMEM68 ENSG00000227634 SYNJ2BP POP1 SOWAHC RTN4IP1 SPON1
MIR4798 ENSG00000267188 RHOBTB3 AC134772.1 RAB10 DLG5 ARHGEF2-AS1 SLC29A2 TMC8 SPIDR ENSG00000273596 PTGFRN MTAP C17orf75 EPHA5-AS1 MRFAP1L1 ENSG00000263884 GATAD2A KCNJ15 FANCA ENSG00000280152 CIAO3 MIR5695 CLIP1 CTNNA1-AS1
SEC22B LOC101928782 ZNF692-DT ENSG00000230690 GFRA3 ASAP3 CDKL1 MIR4293 LOC105372705 ENSG00000279275 ADAM22 ENSG00000226944 DYNLT3 PCLO TPGS1 TLL2 CHAC1 ENSG00000280222 MSMB HAUS2 PIGM KLHL13 ART3 ADRA1A PRSS22
COMMD2 ENSG00000257345 ZNF398 NHEJ1 SPHKAP LOC389199 CD3E ENSG00000226853 KLHDC10 ENSG00000246250 ENSG00000258754 ATAD2B ENSG00000258325 C18orf54 AKAP1 AC096745.2 SSR2 GABRA1 NUDT16-DT ENSG00000255958 RHAG SPPL2B MIR4500HG RN7SL825P DNAJA4
TLE1 AKR1C1 SPART-AS1 MROH1 MNX1 MALT1 DMXL2 POU2AF1 LCMT1-AS1 AC139149.1 PMM1 TRIM46 GNPTAB KLLN ZNF585A ENSG00000230400 RN7SL341P AC023790.2 SUB1 NUP85 RN7SKP231 ENSG00000260352 DCTD TMEM208 LRRC2
SNX17 TIAL1 ENSG00000235084 TRABD-AS1 ENSG00000237352 SCD5 NFYB CREB3 ENSG00000241134 NFKBIL1 MGAT5 LOC124903629 FANCD2 PAK1IP1 ANAPC2 SULF2 ZNF3 SPAM1 CDK11A CRYZL2P-SEC16B COX5A PRELP CTBP2 ZSCAN16-AS1 SCAMP4
MSL2 COL27A1 PER1 AC004223.2 LINC02730 HIPK1 ENSG00000278822 FBXO44 HUWE1 VTN ZBTB45 ZNF146 MCF2L2P1 TFIP11 ENSG00000282950 DMD PHLDB2 ARID2 SMAD6 LRAT LOC105371712 CBX5 CRYGC ENSG00000233255 ARG2
OR10D5P METTL27 IBA57-DT AC008764.6 CYP27C1 PARP3 MSRB2 ZNF232 ACTG1P16 TREX1 SGPL1 ILK ENSG00000283310 GPAT4 SACK1D BBS10 WWP1 LINC01547 RSRC1 LGI1 KANK1 GALNT17 RNA5SP390 MIR219A1 ARL6IP6
LEMD3 GULP1 ADNP CDK4 WNT7A SSNA1 DRAM1 C4BPA ZDHHC17 CFI LINC01780 PDE4C ENSG00000259475 HELZ2 DCTPP1 ENSG00000256594 ENSG00000229970 ENSG00000268560 CIC MEMO1P4 AC008734.2 UNC45A ENSG00000217078 NPW QTRT2
MRPL12 TMEM273 AC025766.1 ENSG00000280160 PHLPP2 NAV2-AS5 SAP30 CNOT11 NDUFB7 AC010761.6 ENSG00000267144 MIR4634 AC079070.1 NPM3 AL139286.2 TCTN2 OAZ3 ENSG00000261553 SSTR1 LINC00662 SEC23A-AS1 AP003043.1 PRKAR1AP1 COA1 LNP1
INO80B-WBP1 ERBB2 INPP5B KCTD21-AS1 CARMIL2 TRAV38-2DV8 COP1 ENSG00000215464 RNU6-1298P CTC1 ENSG00000273154 SP110 ISG15 CD82 ZBTB12 COX7A2 TSR3 HDLBP CCDC42 GNAI2 FILIP1L LRRC20 AL627171.1 CHST11 KRABD5
SOCS2 VCP ASB7 TOMM40 TMEM215 LAPTM4A RN7SKP281 ZNF841 MED28-DT CDK1 LOC107984948 CCDC66 ENSG00000273015 SLC25A27 TUT7 LEF1 PPP1R15A PSMB1 AC124283.1 KCNMA1 HNRNPK COQ3 SMYD5 KIF22 ZNF160
SLC5A9 SLIT3 LARP6 CREB1 TMEM205 KLHL9 AC013480.1 USP3 CCBE1 AC013565.3 ENSG00000214646 TUT1 ERBIN BST2 AL358072.1 ENSG00000271400 ADAMTS7 TIRAP-AS1 PIGX LIAS SORCS2 AC068418.1 ENSG00000231154 SEC22A MTRF1
RN7SL258P CXXC4 LOC100506274 ENSG00000255568 PKP4 RLN3 FBXO9 AL137002.1 APPL1 OSR2 PPP1R16A CHRNB4 RNU7-60P AC092813.2 CNGA3 HBP1 PHF7 ENSG00000239443 FAM133GP CRAT TMEM70 NUDT5 KLF7 PUM2 TAX1BP1-AS1
MINDY3 FXYD6 RMST ARRDC3 AC026620.1 RCAN1 SOX1-OT SARS2 TFCP2L1 FASTKD5 PLAC9P1 OTULINL FBXO16 PA2G4 RACK1 DNAJB5-DT TLCD1 ZMYND10 RNU6-92P TTLL11 MARVELD2 MAZ ATP5ME BAZ2B CDK12
CYB5D1 ENSG00000231340 AL356753.1 PTPN11 CHTOP SVIL SUGCT ROPN1L LINC02662 CCDC60 EHBP1-AS1 MIR378D2HG RIMS2 EDRF1-DT THAP5 POLR1HASP AC009812.1 PTP4A2 ENSG00000223799 TYSND1 PELP1-DT EXD2 FEZF2 OTUB1 MTUS1-DT
ENSG00000234421 ABHD14B FKBP15 AC008443.4 ZFX AC105935.1 METTL21C CCNK DCAF17 CENPS-CORT SH2D4A LINC00513 DKK3 ERP44 AKAP3 ENSG00000216624 RIOX1 FOSB CPXM1 RNA5SP222 ENSG00000279799 COG3 NSD2 SMG1 AC231533.1
UGT3A2 CASC11 NECTIN1-AS1 BARHL1 LBHD1 RNVU1-14 SLAIN1 ENSG00000233639 FOCAD MED24 MEG3 RNF7 STAT1 MTCO3P44 PRR11 GNG10 ENSG00000228065 RIBC2 TMEM135 ENSG00000230185 PTCH1 NAALAD2 NEDD8-MDP1 LAMB2 NUSAP1
ITGA6 DDX46 AC073626.1 IL17C MAP3K9 NPAS1 AC008060.2 KIAA1328 MIAT ENSG00000267110 MYO3A ZNF608 ENSG00000258999 PRMT6 PGBD5 LPGAT1-AS1 URB2 OR2A14 ENSG00000223797 TCP11L2 DCAF8 ENSG00000264874 NIBAN1 SLC30A2 ENSG00000229204
ENY2 CNOT12 NFYA VDAC3 PEX26 NDUFS3 TAPT1 CDH20 ENSG00000197182 SLC16A6 PSMB9 MKNK1 HROB TFAP2E-AS1 DNAAF2 CDH26 ENSG00000272081 ENSG00000248794 LOC124900322 NCAPD2 SLC2A12 TEPSIN TBC1D9 AL022322.1 CCDC170
LXN LRRC32 BMAL1 TNS3 ENSG00000196826 DNASE1L1 FNIP2 ITPRID2 KIAA2013 ERP29 AZI2 AC091588.1 ENSG00000223910 INTU PRKD3 KDM1B RNA5SP60 AL355001.2 DOCK8 LDLRAD4-AS3 TSPOAP1-AS1 PPP3CA-DT RIC1 CASKIN2 MRPL13
HSH2D ENSG00000260005 TEX36-AS1 MBNL3 ZBTB37 AC005703.1 MANEA-DT MATCAP1 AIRIM AC005042.2 ENSG00000275372 AC023051.1 ENSG00000277112 GARIN1B RAB3D MIDEAS LYPD1 ENSG00000270694 ZNF300 AC010654.1 AC004233.2 DNAJC3-DT ENSG00000259664 LINC02236 KATNB1
AGPAT5 TIGIT STEAP1B-AS1 MIR3190 ENSG00000267642 AGBL1-AS1 HSPA1A RAB27A PRDM15 AP000821.1 ADGRF3 LIMD2 RIC8B ENSG00000239719 REEP1 ENSG00000259424 LINC02547 LRRC57 STK32A MIS12 ZNF641 AC117383.1 ENSG00000257169 SH3TC1 AKT2
ENSG00000213091 TRAPPC2L ATXN7L1 BRINP3-DT RN7SL605P LOC102723324 RADX ARHGEF2 AL139035.1 TMEM143 MORN5 NEDD8 GALNT2 VTRNA1-3 SWI5 MIR8080 PPFIA2 ENSG00000218175 PPT1 ZNF688 ENSG00000227236 RUMY1 FURIN HEY2 PRIMA1
NXPE3 SEC24B TMEM222 ENSG00000249330 CALB2 RBFOX3 TDP1 NUP93-DT HNRNPUL1 DAPK3 RB1CC1 ACOX3 PSMC2 ALDH7A1P1 WIPF3 AC012508.2 MIATNB C11orf65 POLR2L ENSG00000273129 ENSG00000272446 EXOC7 BTBD6 HSP90AA1 ENSG00000261886
ENSG00000279036 ANKRD13C DDX3X CARS2 ANKHD1-EIF4EBP3 LOC102546299 ENSG00000146147 ANKRD36 KREMEN1 DZIP1L ZNF674-AS1 AC079174.1 DTWD1 ENSG00000223734 MARK1 PIP5K1B NOL9 AC005597.1 HNRNPLP1 DDX42 LINC01550 ENSG00000228335 MEF2C AC090181.2 ENSG00000283156
RPRD1A ENSG00000232757 ENSG00000272800 SPATA6 MAGED2 SEMA6D AACS KDELR1 AKAP9 FAM47E UBTD1 THRAP3 PBRM1 ECHDC2 TAX1BP1 RGCC RRP8 ENSG00000233766 UGT1A6 TRBV6-4 ENSG00000267140 ZNF790-AS1 MRPL2 DRC4 MAP4K3
AC116609.2 ITK SELENOF RBM7 GC CFAP47 PRSS27 ZNF214 MTHFD2 MIR574 STOX2 KATNAL1 LOC124904151 CNTN2 RPS17P5 ALG11 CD177 ANKRD18B TM4SF1 OLFM1 ZFTRAF1 SLC16A1 AL513314.1 MIR3926-2 TPMT
AC080075.1 CARD10 LINC01315 COMMD4 LOC105377438 CLEC2D LTA4H ZFP28 RN7SL688P TRAPPC14 MAP4K1 TGS1 AC083880.1 ENSG00000226912 CRKL PIGW CAPZA2 PIGZ ENSG00000248578 ZBTB20-AS4 STK32C RN7SKP290 RNA5SP360 FAM229B ENSG00000270136
TYMS SUMO3 TRAF5 DSEL-AS1 VARS2 PET100 ATP5MC2 ENSG00000257489 AVPR1A HDHD2 RPS3A SNORD27 TCEANC LOC101929104 SHISA6 AC096540.1 AC051619.8 NCCRP1 SPMIP2 ENSG00000249776 WEE2P1 CELF3 AC114401.1 GNRH2 SNAI3
SUCLG2-DT DUSP2 FKBP4 CRISPLD1 PHPT1 RAB34 MIR762 LPCAT3 AP001267.2 HCCS WAPL-DT SPACA9 NMNAT2 CCNL2 NAA50 PCGF3-AS1 MIR6763 TENM4 MYO15A TMEM219 ENSG00000230731 NBR2 UCHL5 SOS1 ENSG00000272162
GTF2F2 AL591845.1 ERLIN2 SEMA4G FHL2 TM7SF3 PIK3R3 ALDH1L1 GNAS SYT2 RPRD2 SLC17A1 ENSG00000260526 ZNHIT6 TMEM138 FRMD4B TAF6 ENSG00000255819 ENSG00000251301 LOC392440 C15orf61 FRAS1 RBAK-RBAKDN TRDMT1 MIR122HG
AC007405.2 CRY1 DISP3 PGP AC022447.2 PAIP1 MID1 GORASP2 TTC12-DT L3MBTL3 RNFT1 CAMLG RAB3GAP1 LOC375196 PRP4K NFIA ZNF749 DHX29 KIF26A ENSG00000248846 HEBP2 AC110058.1 LINC02950 BRF1 GALK1
AC008808.2 UBE2D4 AC004147.1 STX5-DT CHST15 IRF8 CDK6 CFAP90 COQ6 ERICH6-AS1 CLCN4 SEPTIN8 SLC25A51 TBPL1 SDK2 VPS33B-DT DNPEP-AS1 ISOC2 LOC101926908 ENSG00000159216 ADPRM OSTM1-AS1 PPDPF TPRN IDNK
CMC1P2 TBC1D22A ENSG00000233975 DBF4 UBE3B BMS1P4-AGAP5 AC005072.1 HFM1 ENSG00000238063 ZNF717 PMS2P4 AC020922.4 PLK2 RPN2 CAMSAP2 IKBKB TIGD6 B9D1 FAM241A OVOL1 LBX2 NEPRO-AS1 RN7SL602P ENSG00000256081 FAP
DPP9 GPKOW HNF1B CCDC140 HTR7 TEN1-CDK3 MAPK1IP1L ENSG00000275693 PIN1 UBE2Q2 DCP2 EMC3 KDM2A MFSD8 TRAJ50 PINX1 HNRNPH3 CLYBL VPS37C CCT7 RPRM ZNF746 ACSL5 S100PBP B3GAT1
RAP1GAP ENSG00000258186 AC016405.2 NYAP2 LCK KCNIP1-AS1 SQLE ENSG00000215790 H2AZ2-DT AL357314.1 PTGES2 MSANTD1 TOLLIP PRODH2 NME6 ADAT3 CFLAR EHD2 AC026585.1 IQANK1 PTPN21 LAMC2 SIX2 OLFML1 MRPS5
ENSG00000267184 GCH1 LGI4 ENSG00000228917 ENSG00000124593 TSPAN19 AGAP3 GS1-24F4.2 HPX MIR660 AL359317.1 PSMD10 ENSG00000272384 SP2 GTPBP2 HAS2 EML1 NDUFA12 PPP1R14A JMJD6 RBM43 HLA-DOA GYPC HOXC10 FNDC11
ENSG00000249240 AP1B1P1 LSM1 UBL7 AL590867.1 SYTL2 ARL6IP1 AC068473.5 CENPU HNRNPLL PHC3 VEPH1 ENSG00000270255 CASC2 GBX1 RALA ZBTB20 METTL9 AC027031.2 H2BC17 TMOD4 MPV17L2 H6PD RPL36 RANBP6
C1R POLA1 PPID AC092839.2 CCDC82 CUTA SCML4 LINC02282 ENSG00000230024 ANG IFFO2 RIBC1 MSL1 DNAAF4 ENSG00000241143 PI4K2A GDF15 PHACTR4 ENSG00000267322 ZNF17 STK35 HYCC1 UBN2 AC105398.1 LINC01494
TEX9 AC079834.2 CCDC83 DCDC1 DYNLL2 ENSG00000214264 RPS5 ENSG00000236153 ENO2 USP46-DT DNAJB4 PCDHAC1 ANO1 LOC124900883 DEPDC7 ENSG00000271040 ENSG00000245958 AC009126.1 CUEDC2 INSIG1-DT STARD4 PITPNM3 PRKCZ TCAIM PUM3
ENSG00000228453 LCA5 LOC124903413 WNT10A CLCN7 BCAT2 ENSG00000139323 CHSY1 EIF4B NEURL2 ADAM1B MIR582 PANK4 H2AL3 DDHD2 GALK2 KCTD21 CLPB EHBP1 FMN2 RPL39L TMOD3 HEG1 CDO1 TJP1
SDHAF3 GSTA4 PLEKHD1 ABTB1 NCKAP1 CD320 TMTC1 AGBL5-AS1 BBS4 EPB41L2 CNPY2 LOC101927879 ENSG00000273025 ARCN1 CORO1B AL132857.1 U2AF1L4 FXYD6-AS1 SLC52A3 MYOCD RPL36P10 HOPX TLE4 CCDC186 ZMAT2
RNF207 ENSG00000279656 ENSG00000257839 LOC105371956 ENSG00000253348 CYP2A7P1 ST6GALNAC3 WDR73 C12orf42 ZNF747-DT DGAT2 ENSG00000248861 PLEKHH3 RABEP2 SLITRK3 TET2 AMBRA1 LOXL3 FAM120A FAM3C C8orf44 HINT2 SHC4 CFAP52 ENSG00000283515
ANGPTL8 CCNG2 Z93403.1 MGA AC016257.1 OR7E47P GPR180 WWOX-AS1 AC106037.2 KDM6B PSMB4 EFL1 ENSG00000258636 MDP1 LRP3 NOL7 ZNF506 FMC1-LUC7L2 PLEKHA2 RNF38 DDX41 LRRC30 MEMO1 EIF2B4 MZT2A
H4C4 TNFSF10 SNX14 MXD1 GATC C11orf68 SEC24D PSMC4 AP3B1 SGSM3 DNAJC3 AAMP C3orf36 CFLAR-AS1 MIEF2 CCDC198 MOCS2 LSM6 LRCH3 CCSER2 DNAJC8 LINC02268 IPO13 ENSG00000231650 SNCAIP-AS2
ZBED5-AS1 CDH8 AL358115.1 SPATA24 AFF4 REXO4 KBTBD4 ENSG00000230641 INTS15 GOLGB1 PRRC2A AL162258.2 FASTKD4 LOC124900562 ENSG00000234721 OXR1 PRKCSH AL390816.2 HYCC2 BANP KIFC2 LINC01807 LNCMB2 RTN3 ENSG00000229088
WDR35 TRMU NFAT5 NDUFAF8 ARF3 CT69 RALY ENSG00000274823 AC113391.1 ZNF37BP LINC01806 FNTA METTL16 AFF1 NDUFA5 LINC01300 IL18 LOC100130602 ASTN1 MEP1B WASHC5 ENSG00000223749 PNPLA3 AC109597.2 GOLT1B
SMIM20 PPP1R42 SLC30A9 LINC03011 STK17A SNHG7 ENSG00000279114 LOC107985792 HNRNPA0 BCL2L11 HIBADH CCDC34 ENSG00000239218 ABCB7 RSPH14 AC005096.1 RGS2 ENSG00000224897 PIN1-DT SCAT8 AC022509.4 MRPS9-AS2 LGALS8-AS1 AC073288.2 DIO3OS
CXADR TTLL4 PPP4R3B-DT ENSG00000274864 IBA57 COX7A2L TMCO4 ENSG00000274154 SCARA3 AL161668.1 ZNF583 PDCD2L USP18 LINC02482 NTPCR ZSCAN32 DBR1 MTDH NSMAF AL691403.2 LMOD1 LSM10 ARL6IP4 DNAAF11 FHIT
MDM2 NDFIP2-AS1 TMEM106B TWSG1-DT SNAPC3 ZNF774 ATF6B CDKN1A UBE2E1 RGS3 SLC41A3-AS1 LRRC7 TAF3 ENSG00000255007 BCOR NDUFAF1 ENSG00000226989 NHLH2 CDKN3 SREK1 LOC105373223 LINC03017 HUNK NPPC PSD4
HSDL2 ESM1 TMEM91 EPM2A-DT RMP24 ATL1 MRPL37 CCDC141 EMG1 TOX2 EMX2OS TRAPPC12 MED8 RPL36AP34 RPS27 LINC01503 GLIS2 NUDT16L1 LYAR TUG1 ENSG00000248949 MAST2 CERS5 CACYBP NCBP2AS2
AL109614.1 DLL3 TSLIG1 TNNC1 ENSG00000282827 UMODL1 RP9 MT-ND4L ENSG00000250159 AL049874.3 ENSG00000279489 SLC35E4 RNU1-7P PMVK ENSG00000231703 ENSG00000227313 KRT73-AS1 HACD2 C14orf119 GLOD5 BMF CPT2 RASSF1-AS1 AC135178.4 PALB2
CREB3L4 PGLS-DT LINC02685 EHMT2 LINC02175 GSTZ1 PYGO2 ENSG00000231827 H3C7 NCKAP5 COA6-AS1 AP001781.1 EXOC6 NSD1 ENSG00000276991 ELP5 ICA1 LIMK1 CORO1A SYNC MRPL20 LDHAL6B ZNF682 TOX4 THUMPD2
Z96074.1 ERI3 MIEF1 ENSG00000235924 ACBD7 ERICH1 AL031123.2 ENSG00000233383 ACOT7 ENSG00000243832 GLG1 IL17RD ZNF232-AS1 ELAPOR1 IGDCC4 ENSG00000251151 ENSG00000250339 STAT3 AC051619.7 ALG10 RMND5B PDE1C WBP2 MYOM1 FAM161B
RNA5SP195 ABHD13 SERPINI2 MEX3B MAGIX BAX TAS1R1 GDAP1L1 AC022784.6 RNU6-724P PPIB APOL2 SPSB4 CAMKMT PIK3AP1 QRICH2 OLFML2A AP000997.3 TMEM198B ZNF862 MALSU1 ZNF652 SH3BP5L TAT-AS1 DDX5
ERCC1 ATF5 NCBP2L CDIP1 ENSG00000234509 MIR200CHG MED27 GPC6 AC021678.2 ENSG00000184414 RNF40 AC010271.2 FAM181A PDLIM5 TAS2R42 RPS8 AOX2P KCND1 ENSG00000261595 BEND4 MGAT3 GABRA6 FOSL2 TSNAX-DT DRC7
ARIH1 CAV2-DT ERF AMDHD1 UBE2R2 RN7SKP3 GABPB2 GATAD2B WDR77 ADORA1 HMGXB3 ENSG00000226284 ZNF282 WDR12 ILF2 SETX SFPQ C5orf22 SLC39A1 ZBP1 ANKRD9 WDR26 SRPRB INTS7 NFKB2
NCOA7 NOL4L ADD1 CASP2 KIZ C17orf114 TIGD2 CSRP1-AS1 COLQ ENSG00000268892 BHLHE22 ENSG00000186448 CAVIN2 VGF BAZ1A-AS1 NOLC1 RN7SL132P FLJ33534 AC073263.2 SYNRG FSTL3 CIPC DENND10 MIR130AHG ECSIT
PGR NT5DC4 FARP1 LCN10 KATNA1 FAM133A ENSG00000244167 ENSG00000267268 VCPIP1 S100A16 PROSER2 ENSG00000248767 FSTL4 SPAG7 ENSG00000213461 HDAC2 AC073657.1 TMT1B CAPN1 MIMS1 TXNDC5 LINC02168 SLC4A4 FO704657.1 AC091271.1
TCF25 BPTF FANCG DDX49 ARHGEF39 MTCO1P15 ZNF84 PTH1R LOC105372969 PLA2G12B ENSG00000267594 AP002478.2 TFAP2C RPL26 SLC37A3 GIT2 NCOA4 SOCS4 AC084116.2 GATAD1 GTF2IP12 NXF1 AC092720.1 PIP5KL1 ENSG00000261202
TMEM11-DT PAICS CDV3 RPSAP52 KDM4C MLF2 KCNC4 CYP4B1 NAPA ANKRD31 AC015722.2 NHS MIR182 LINC03009 PDZPH1P FBLN1 WRAP73 ITLN2 MRPL32 C5orf34 ZFYVE21 TRAM2 MIR616 GOSR2 ZNF777
LINC01643 LURAP1L-AS1 MYL6B RPP14 YTHDC1 ENSG00000269110 ENSG00000197536 ENSG00000256028 LINC00940 SMARCAL1 ENSG00000259164 ARHGEF19 ENSG00000267314 P2RY14 ENSG00000258863 DENND2C RGS6 Z99774.1 LINC01812 SETD1A SNORD45C SCUBE2 BBS7-DT BCAM ENSG00000233737
ATF6-DT RAD51AP1 FAM185A GRWD1 ENSG00000274256 PDZK1 TOP3A SLC22A31 ITGB8 NUS1 ZNF630 CEP290 TIGD4 LETR1 TTC12 SMG6 ENSG00000244300 NALT1 PHYH ENSG00000279852 STEAP2 GRIPAP1 TUBB8P7 FAM171B TXNDC17
ENSG00000261242 SRR ENSG00000229017 ZNF726 CETN2 ACOT4 MSANTD3 KAT2B NPHP3-ACAD11 PLCXD2 DOK1 JAK2 LOC124904154 WDR86 ENSG00000232212 MANF NUDT19 LINC01782 C16orf46 DRC3 ZNF420 AC020905.1 AC012103.1 EFNB2 ENSG00000268133
ASPNAT IGLVIV-53 SNORD55 STX19 LOC112268411 EIF3B PTGR2 ENSG00000257146 SSTR5 TIFA VARS1 LINC01703 ZCCHC8 ITPK1 STX16 ZBTB38 AC103591.3 ENSG00000280270 CNOT4 SPRY1 EI24 MEAK7 GMPPA POU2F2 USP22
S1PR1 ENSG00000272677 MIR137HG METTL22 SLC16A13 RNU6-923P KDM5A MIR3681HG KPNA2 PRDM5 PTH2 AC011815.1 PITPNC1 MIX23 ENSG00000270876 STARD13 CKS1B TWF2 SMARCA4 CRYL1 BEND5 YPEL3-DT ENSG00000258948 EEF1AKMT1 AC003991.1
PEDS1 AC005304.1 TRIP13 AL391097.2 SNRNP25 MSRB3 AC119427.1 ANOS1 TMEM248 THAP1 NET1 PPM1L KDM3A ZNF613 ENSG00000268889 CASP9 ENSG00000237276 IPO8 SYNGAP1 SDK1 SYF2 MYH10 INSIG2 AL121781.1 BAG4
VPS54 OSGEPL1 PCBP2 ENSG00000266520 JUN AL355870.1 FAXDC2 ACAP1 ENSG00000274006 CCDC106 SACK1G TNK2 SLC35B4 COL4A1 MCF2 CEACAM21 LRRC75B LINC01635 STARD9 ENSG00000279283 IFNAR1 AK2 ENSG00000262302 IL12A NCR3LG1
ENSG00000229715 MRTO4 DMAC2L STEAP2-AS1 MARCHF6 PSMD12 MCTP1 PIGO ELP2 UBE3C NINJ1 C11orf71 PABIR1 POGK ANK1 ENSG00000245910 FRAT1 CETN3 HNRNPA3P7 PRRT1B CELF4 TXNDC9P1 RN7SL652P DUSP15 MAP3K4
SOX7 CCNT2 NRP2 NOL4L-AS1 DMTN SLC35B1 ZDHHC22 NSUN2 RNF141 ENSG00000267552 ILF3-DT USP51 RNU6-532P TMEM114 FOXI2 SDC1 RAB6C WNT10B VASN INPP4B AC010913.1 REPS1 PRELID3A NOP16 AL161785.3
RORA RNF2 POLE THNSL1 GNAT2 MRPS35 RANBP3 HPN RNF43 LINC02115 SLC6A15 ENSG00000267121 DERA MYO1E ATMIN RNF114 ENSG00000224039 ENSG00000277831 ENSG00000249920 ZEB2 PSMC5 WWTR1 ENSG00000177822 RAB7A SUFU
ENSG00000270069 ZNF607 GID4 IGFBP3 RN7SKP46 TAAR6 ENSG00000226580 ENSG00000230530 SF1 ENSG00000232104 IL4I1 ZBED3-AS1 SLIT2 EHF ENSG00000275448 CCNI COX10-DT WWC1 CCL27 AC135048.3 PRDM11 WFIKKN2 LOC101929566 PKNOX2 EIF4EP4
ARHGAP44 RPL21 UBXN8 RAB3IP-DT ENSG00000239969 HLX PPP2R5C GFY EIF1B ENSG00000282774 ANKDD1B LOC101927344 MED29 ENSG00000235354 PDLIM1 HDAC11 ISM1 ORMDL1 ENSG00000244065 LOC102724700 VSTM2A MAP1LC3B CPLX2 PFN1 SREBF2
AC092810.3 CDH1 PCDHB10 CAP1P2 ACP1 MBD4 AKAP1-DT DHX30 VDAC2 TOP1 ATP10D CFAP91 FERRY3 ZNF674 GLS PARP4 NRN1L CRPPA ENSG00000251461 DYSF BEGAIN AL049597.2 PLK4 PGM2 RAB33A
SDE2 ATP8B3 TRIM11 RHOC ENSG00000213673 UQCRB CSTF1 LOC101928053 MBL1P RAB3C RPL13AP11 MIR762HG TMEM44 AL035458.2 HIKESHI SNHG17 ACSM3 BRMS1L ZNF670 ARV1 ATF1 AC020558.2 TMEM59 ENSG00000152926 AC011456.1

Factor: PDX1 (pancreatic and duodenal homeobox 1)
